Set: E2F8
Species: Homo sapiens
Database: Harmonizome dataset JASPAR Predicted Human Transcription Factor Targets 2025
Description: E2F transcription factor 8. This gene encodes a member of a family of transcription factors which regulate the expression of genes required for progression through the cell cycle. The encoded protein regulates progression from G1 to S phase by ensuring the nucleus divides at the proper time. Multiple alternatively spliced variants, encoding the same protein, have been identified. [provided by RefSeq, Jan 2012] (NCBI Entrez Gene Database, 79733)
Link: https://ncbi.nlm.nih.gov/gene/79733
Set type: transcription factor
Association: target gene-transcription factor associations predicted using known transcription factor binding site motifs
Measurement: association by computational motif search

Genes (2500):
H4C15, H3C7, ZNF846, SLC25A6, FARP2, NMT2, PAOX, DPEP2, LONP1, FEM1C, H2AC11, PRR20E, DDTL, SLC17A7, USP49, ZNF367, VPS16, TMEM201, RNASEH1, MAOA, UPF2, BCL11B, NDUFAF6, DSC3, FRYL,
GDNF, REPS1, CORIN, ASMTL, RRP1B, ZBTB20, SYCP2, GRB10, USP48, H2AZ1, CNKSR3, ATRAID, LRRC42, CNBP, HSD17B4, SETD5, ARGLU1, MAD2L2, CLASP1, SNRPD2, DIP2A, CALM2, CTDSPL, ISYNA1, RNASE3,
PTPMT1, NPIPA2, AKT2, SEC16A, RHPN2, LIN9, MMP28, FMNL3, MED22, UBIAD1, TMCO4, SLC25A23, MAP3K14, PCBP3, MIA3, UPF3B, CFAP410, TSPY10, PPY, MRPL41, TRANK1, SRSF10, DHX15, IFT25, PRKCQ,
AHCTF1, RASGEF1C, MIS12, KTI12, SAP130, H2BC4, MCM5, CHTF8, DERPC, RCAN2, SEL1L3, RORA, CCDC122, HMGA1, LRIG1, STN1, LAMA1, DNAJC21, NUMBL, GTF2IRD2B, KCNJ11, FBN1, CHURC1-FNTB, SLC24A3, RPL7A,
SCYL1, ADGRB1, UBE2G1, PHF13, KRTAP5-11, FZD5, ANO8, ZNF260, S1PR5, TRPM7, PROC, TSEN54, ZNF787, POLE3, CCNI, EZH2, LAMA4, RFPL2, DHCR24, ANKRD28, SND1, ETF1, LKAAEAR1, PLIN4, MMP23B,
GNG4, H3C13, GRIPAP1, ECHS1, MRPL30, USP12, RAVER1, SLC35D3, GAD2, TXNDC5, SLC44A2, CHCT1, HECW2, MAP3K6, EPB41L2, BRIP1, FXYD6-FXYD2, PTPN3, PALM2AKAP2, NDUFS3, MCOLN3, C1QL1, PTGES2, LMNB2, CHST9,
ITM2C, EIF4B, ZRANB3, PACSIN1, DYNLT2B, GAS7, NAGA, SLC44A4, MCM7, ATP4A, TEAD2, MARCHF5, JAZF1, THUMPD1, COL6A1, ANKRD39, ANKRD23, CEP72, ISLR2, HAAO, ADRA2A, LHX1, TAPT1, KLF10, YBX1,
PCED1A, LDLR, FAM110C, SLC19A1, PGBD1, DOT1L, STOM, CLSPN, BATF3, PRR36, YBX2, PPP4R3A, CYP27C1, ERO1A, ALOX5, IDI1, WDR37, ADD2, ERICH1, VSTM4, AKIP1, DENND2B, TACR1, SIK3, ACAP2,
NID1, PDZD2, PIP4K2A, GPR155, TPTE2, RASSF3, ZZZ3, PLPP2, CBX3, TMEM14B, FRMPD3, CST3, STAU2, MAX, ATP2B4, EPHA6, SNRK, ZPR1, UBE2F, MOGAT2, NCOA6, SLC49A3, UBXN7, SMIM11, MYCBP2,
HNRNPD, CDYL2, ASL, MAP1LC3B, ZNF395, UBE3A, ARHGEF11, PARD3, VAV2, COX10, STK39, GTPBP3, CASKIN2, TMEM205, CELF6, KPNA4, MELTF, MYO5B, PLAGL1, GAL3ST3, MOGS, TRPC3, ARFGAP1, CNMD, BRME1,
RHOBTB1, CPXCR1, ERRFI1, SRSF4, PPP1R3F, NKRF, LYSMD4, CCDC169-SOHLH2, MBD1, ELOVL7, AMER1, NCKAP1, DZIP1L, TESC, EIF4A1, PAWR, CYB5D1, AK7, SLC10A3, LRRC37B, RICTOR, APCDD1L, TNXB, COL16A1, LTBP3,
UBL4A, TRIM5, OR56A3, PMF1-BGLAP, PMEPA1, ATP6V1G2, NUP153, ARPIN-AP3S2, CDH2, MTHFD1, TTI1, RPRD1B, GDA, NUDT19, EGLN3, RBBP4, LAGE3, FGF16, H2AX, HAUS6, POLD2, LRRC8E, RAVER2, LRRC75A, ZIC1,
DERL2, IRF3, IRF4, TFEB, ALG8, CPNE7, CHD6, KRT19, ASPG, HMGB2, FBXO30, FBXO47, GCFC2, SIVA1, IL17C, CELF1, BLMH, TRIM65, R3HDM1, EIF4A3, SACK1C, KCNS2, AP4M1, PI4KA, PPP4R1,
C3, ACAN, MAPK8IP2, UQCC5, CHD1, PANX2, SOS2, ZNF644, ALX3, RANBP3, FBXL19, LZTS1, CRTAC1, PTPRN, WNK3, CHURC1, GPR153, NONO, CIZ1, ACE, DENND4B, RBFOX2, CEP170B, TMEM238, EIF4EBP1,
CYP2U1, HRH3, FAM168A, BRD1, RSBN1L, UBAC1, EEF1AKMT2, SLC35B2, RMI1, FLNB, USP36, ADRA2B, HERC3, TEAD4, ZC3HAV1L, KCNN4, USP46, XPO1, ETFRF1, KLHL21, BEX2, TFR2, ENTHD1, OBI1, POTEF,
ELF4, ZNF837, ZNF592, SEC14L3, CDKN2A, TDRP, ULK3, MYO3A, ASAH2B, HUS1B, PHGDH, ENDOG, SLC30A2, PACSIN2, DLGAP2, NAIF1, SLC25A25, SYT7, PNMA1, SV2C, NR4A2, GLB1L2, FHOD1, RAB8A, RNF6,
METTL16, FBXO36, SUSD4, ANKRD13B, SSR2, ARL3, SFXN2, TMEM114, H2AC19, PDS5A, E2F6, RGS10, DNAAF3, PSMB8, ANXA4, UNC79, BTBD7, ADAM10, CDV3, ANKRD36B, NPRL2, GBX1, NDC1, ZSWIM6, KLHL25,
SMARCC2, DAND5, GSTT2, PYCR2, RAB3D, RNF212, MCRIP1, ADCY9, SPNS1, PXDN, PTPRT, ANPEP, DUSP13B, NAP1L1, ADCY8, IFNLR1, PITX1, SAMD1, USP4, IRF2BP1, LRRC8B, LOC390937, ANKRD33B, SCO2, PRXL2B,
SIAH3, HSF2BP, KDM6A, MACROH2A1, TREX2, RPL15, FXYD7, LGALSL, LAMTOR2, HELT, DOK7, CCDC57, CYS1, TBL1Y, ESRP2, MCUR1, ACP2, ADAMTS16, MACROD1, FAM217B, ITPK1, SH3GLB2, RELL1, ANAPC13, PIP4P1,
NPPC, DONSON, MICALL2, FGF22, TMEM129, COPRS, NRXN2, METRN, WRAP73, EIF5A2, UBA6, SEMA5A, SELENOH, SLC12A4, PSMA7, NETO2, TEX38, SLC9A3, KDM5B, GINS4, SNAP91, ICAM5, TMEM271, IGSF9B, DGKI,
KHDRBS1, ABL2, ULBP3, POTEE, TEX30, TMEM61, TP73, TNNI3, ARID4B, SHROOM1, ARMCX2, RSPRY1, PSME3IP1, HNRNPA2B1, ANXA7, TTC9C, HNRNPUL2, ELOF1, LRP5, OSBPL1A, SCML2, ATIC, KYAT1, RHEB, BIVM-ERCC5,
BIVM, POGLUT2, ZNF599, RUMY1, AP2A1, PHLPP1, MSANTD2, SMG7, USP13, CHRFAM7A, DPF1, BLOC1S2, RGS12, OLFM1, KLF13, HOXA10, HOXA10-HOXA9, PPIF, GSPT1, NKX2-1, MBD4, SLC22A16, SBNO1, SAR1A, PER3,
RNF34, CBX4, GRIN2C, OPN1MW3, L3MBTL4, GATD1, DUS1L, ACD, FOXP4, KAZALD1, NRP1, EMC6, TAX1BP3, NCOA3, HNRNPC, GTPBP6, PHF2, CLCF1, POLR2J3, ANKRD44, RNF130, TCERG1L, RRM2B, PEMT, RALGDS,
PPAN-P2RY11, GPR137, CYP46A1, PKMYT1, ZFYVE1, ZFR2, ANKRD10, DNM1, PPP2R2C, AKAP13, DERL1, MYZAP, RMND5A, PRPH2, TRPM3, BLCAP, PFN4, SHROOM2, POLK, LIN54, FN3KRP, FAM111B, POLR1B, FZD10, CD2BP2,
CENPI, PWWP3A, STXBP6, HNRNPA1, CBX5, NUBP2, ASCL2, HAND2, FKBP10, P3H4, SNRPB, IGF2BP1, ADSS2, TMUB2, ZNF100, CTDP1, PHB2, EMG1, ELF2, TOP3B, PCDHGA5, SCNN1D, ANP32B, STK24, LDB2,
EIF4G2, HERC5, EMP2, MLEC, ZNF83, NFKBIA, SHD, KL, PSMC3IP, TOE1, RAB39A, RAB4B, SPTSSA, SEC63, DCLK3, ADAM23, AHI1, GLRX2, ANGEL2, ZDHHC3, PCSK4, REEP6, MIMS2, ATAD3A, ETV3,
GNA13, DCLRE1A, NHLRC2, GRM8, TMEM237, IWS1, FYCO1, LMO1, ADCY6, HSD3B7, INTS7, DTL, GALK1, SAP30L, MAN1A2, NCOR2, MATK, MRPL51, GABPB1, HPD, CENPB, GLDC, L1CAM, SGMS1, PRKAR1B,
GRIN3B, REL, RNASET2, GOLGA3, TDRD9, HOOK3, GTSE1, GNG12, RIMS2, CTNNAL1, KCNQ3, RBL1, PDHX, DGCR8, SAMD14, CCDC77, KDM5A, ALPL, NPHS1, MARCHF6, PCBP1, SMCR8, TOP3A, ABTB1, MTA2,
NGF, MAD2L1BP, CCDC42, MMD, GPR135, TPD52L2, GALT, PTBP3, TRA2A, CSRP2, EXOC3, PPP1R12A, LATS1, TCEAL8, SYNCRIP, IL15RA, CSNK2A2, MAGI3, KDM1B, TPMT, ARC, RABEP1, P4HTM, CDC25C, SYNDIG1L,
ST20-MTHFS, PRKD3, RWDD2A, FBXL5, ZBED11, PPP1R14C, ENO1, TOP6BL, HMGN1, RPS19, MRPL10, LRRC46, CFAP119, SERGEF, ZXDA, PDCD4, YWHAE, FA2H, AFF2, SIPA1, BCAT2, SFTPC, MORF4L1, ASB1, ANKRD36C,
PDIA3, DHX30, MAZ, RET, ATP8B4, POC1B-GALNT4, FIGNL1, IQSEC1, U2AF1, SHMT2, ANKRD18A, GSTZ1, POMT2, NTAQ1, SDC1, DCP1B, ZFAND2A, CYB5R3, SHANK3, GTF3C1, NLGN2, LHX3, ANKFY1, GINS1, ABHD12,
SLC7A14, ASZ1, TTLL12, DFFA, ZNF445, MAGOHB, ZNF384, TMEM130, AQP12B, CTDSP2, PRR3, BCL7B, HECTD3, MPC1, ACADSB, IKZF5, GNA11, SLC25A17, ZNF790, NYNRIN, C8G, FBXW5, SEPHS1, ATOSB, ACAP3,
PABPC4, PNMA6E, ZNF200, MCPH1, QDPR, BLTP2, ARHGDIA, TMUB1, POLR2L, IRX4, VPS4A, CCDC93, MPHOSPH10, MCEE, TMBIM6, PIK3AP1, LAPTM4A, UBXN6, BRWD3, DNAJC5, FOS, ZFPM1, FOXA1, BEGAIN, EVL,
UXT, SLC39A12, PSIP1, ZW10, WDR88, SRMS, MPZ, PPM1L, HEG1, NCOA5, STON2, ZNF77, ACOT9, RTN4RL2, ARRB2, SFMBT2, ATP13A2, RTN2, KEAP1, FRRS1L, OGFRL1, CALCR, FAM181B, ZNF768, CACNB2,
ILF3, TIMELESS, TRMT112, PRDX5, ABHD11, COMP, ZFP57, CCNT1, SLC12A5, STXBP5, AMER2, KIAA0040, CIMIP3, ZNF566, UBE3C, NKAIN2, UBB, TEX2, CAMK1D, APIP, SCAF4, SLC25A22, SLPI, SSX2IP, SGCB,
RCOR1, PTPN23, ACKR2, HIGD1A, RPL26, SRGAP2C, SRGAP2, CALM3, MOSPD1, GSC2, JAG1, WDR70, ICA1L, NFYB, XKR4, ZNF121, RTKN2, QSOX2, PXMP2, POLE, CILP2, CYB561D2, RBFA, ST6GAL2, HES6,
PPP2R1B, INSYN2A, ZFP82, DIO3, NLE1, TRIM47, SLC29A2, CDCP1, GALNTL6, GATAD2A, CEP192, TLE1, MAP3K1, PBX4, DYRK3, ATP1B1, GRB2, E4F1, FAM171A2, RASGRP1, SMCO4, ANKHD1, EEF2KMT, TLE6, TAF1C,
NXPH4, DDX3X, LYSMD3, METTL27, QPCTL, SGO2, SLC6A3, DKKL1, ERFE, MBD5, ARFGAP3, LGALS9C, TMX4, ANAPC10, FN3K, FANCD2OS, FBXO5, COLEC11, TROAP, NAA50, ATP6V1A, SUV39H2, CD47, RIC8B, SH3BGRL3,
ATF7, ZNF630, KDM4B, BTF3L4, ASAP1, CPSF7, SDHAF2, TNFRSF10A, SLAIN1, NAT14, TLE4, EPS15L1, ZNF343, PRICKLE2, TMEM161A, KLHL26, FTL, MFSD12, CBFA2T3, TCF7, REEP1, RSRC1, PIH1D1, CNOT6L, FAR2,
CXCL6, TWIST1, MTFMT, FOXF1, CLDND2, CDPF1, GPCPD1, KBTBD7, CDC42BPG, HOXB9, INTS15, ZNF878, HMCES, TTC13, ARV1, RIN1, SSC5D, ITSN2, EEF1AKMT1, ASCC3, HSPA13, COPS7B, GLT8D2, ARPC1B, COX4I2,
ZNF703, NPDC1, TRIM14, NUDT8, TUBA1B, PIEZO1, ALX4, RPRML, CDH5, MAPK14, ANXA11, TMEM126B, SPOUT1, SLFN5, TMEM132E, KLF16, ZNF444, TIGD2, FAM13A, TRAF7, KCTD9, HHEX, UBQLN4, STK32A, ZHX2,
CAPN15, SAV1, PARD6A, XKR5, AEBP1, ZNF845, SPIB, ILRUN, RUNX1T1, NKAIN4, ALKBH2, ZNF274, ZNF808, CAV1, RASGRF1, IDH3G, RAB3B, MEAF6, FARSA, ZNF443, ESRP1, NIN, SMOX, CLIP1, SACK1E,
CHEK2, COA7, DENND1B, UCN, ADM2, ZFHX2, HSPG2, TONSL, BTG3, ZBTB37, DOCK6, DAPK3, KIF26B, PURB, MEGF8, RPP40, CACNA1G, PCDH10, CACNA2D3, NR3C2, LRRC26, MEN1, APBA1, WFDC5, ISOC2,
OR10AC1, IPO9, SPRED3, GGN, VPS9D1, RASGEF1A, PLSCR1, TMEM87B, HELZ, MBOAT7, TSEN34, AVPR1A, SLC17A5, PPP1R13B, SEPTIN6, YWHAH, SESN1, CEP57L1, ARTN, BPTF, ABHD18, DDN, LRIG3, GPR161, NAT9,
CALR3, NFE2L1, GMNN, CLSTN1, ZCCHC12, RASEF, RPS6KA3, DOCK10, MEOX2, ID3, PM20D1, PTMA, MARCKSL1, CENPM, SMIM45, PAX8, THAP12, GVQW3, PTH2, PHF10, MRPS26, KCNJ4, SLC7A6OS, PRMT7, ENPP7,
SLF2, ADIPOR1, PSMG2, SPIRE1, VSX1, CHCHD3, JPH1, DCUN1D2, AZGP1, ALOX12B, LRCH2, TXNDC11, DOCK1, ICOSLG, PTGDR, PON3, TUBB, SHC2, CCND3, PSG8, FAM53B, TUBA3C, PDLIM3, AP3D1, ZBTB2,
SUMO2, TTC12, RBBP9, GPRC5B, WIPI1, TMEM43, ZFTA, KCNH4, VIPR2, KIAA1191, COL4A4, COL4A3, F3, SOX8, LMF1, CDH8, NAPSA, BAIAP2, VSIG2, ACTR8, TPPP3, PNMA5, KMT2D, PPM1K, DLGAP3,
LAP3, ZNF487, STK10, LANCL3, MYB, KNCN, ATXN10, FRMD1, TUBGCP3, SLC2A3, VEGFC, PDLIM1, KRT79, NEURL4, SORBS1, LIF, SOS1, TEX261, SETX, ALK, CAB39L, FBH1, MED12L, KLRD1, ITGB2,
ZNF547, DUX4, METTL8, HIF1A, SETDB2, PHC3, ENPP5, LOC102724428, PDCD1, MYOCD, SLC75A1, CLPX, NR0B1, CC2D1A, ST8SIA3, TSPEAR, UNC13D, FBXL16, DNAH2, CHODL, POTEB3, PRSS55, SS18, GAL3ST4, MKNK1,
MOB3C, SMG6, GPATCH8, TRAP1, ZIM3, MKKS, RRBP1, CENPQ, MMUT, PICALM, PGM2, TTR, SRSF2, PPP2R2D, ZNF653, FZD9, DCXR, TP53RK, PLEKHA7, AP3B1, ZNF528, PLEKHA6, DAGLB, KDELR2, COQ2,
ACVR1C, SAFB, MYO18A, MIURF, SMIM44, GDF11, AGPAT5, CELF4, TBK1, CCDC15, MRC2, GRIN3A, LAMTOR1, TOMT, STYXL1, MAG, RAB5A, EFHB, TRIM50, FKBP6, SYVN1, IGFBP6, CHRNB4, WLS, RASA4,
RASA4B, SAP25, SEMA7A, ZNF746, STRN4, TOP2B, HOXA6, MAOB, MSRB1, MPP2, EFHC2, RBM14-RBM4, CENPU, TMEM74, TXN2, ACTN1, GPR143, ADAM33, HMOX2, TBC1D15, SYCP1, NES, PSAT1, SALL1, USP54,
GOLT1B, HSF5, TTPA, SHCBP1, MEPCE, KRTCAP3, CCDC9, PARP2, BHMT, MTLN, MLH3, KLHL29, EIF6, ANKRD62, EFHD2, CTU2, TERB1, KXD1, SUPT4H1, MCMBP, STRADA, BLACAT1, NANP, WEE1, FGR,
POLR3K, ADGRB3, FBXO34, FAM162B, PANK1, CLASP2, PRR5L, SYT13, FAXDC2, TTC28, FAM234A, BOLL, TCN2, PES1, NUP210, CORO7-PAM16, KCTD7, SMCHD1, METTL2A, TARBP1, KCTD11, FBXO15, RNF170, SAMHD1, CANX,
ZNF687, CDC25B, GNG3, GGTLC1, TUBA3D, GXYLT1, ZCWPW1, DSN1, DXO, RAB3A, PTCH1, B4GALT4, NPIPA3, ZBTB17, APLF, EAF1, DKK3, SCML1, EIF4H, KCTD5, CCDC74A, BCKDK, ACVR2B, DZANK1, GIPC3,
ZG16B, PRR11, COX14, CHST10, SHANK2, GTPBP2, SH3RF3, NGB, IFT27, POP7, ADARB2, SIGMAR1, KHDC4, ZNF99, PIP4K2B, CD99, TMEM187, NMNAT3, SLC30A8, DHFR, SHCBP1L, TSNAXIP1, ACTL6A, RFFL, DIPK2A,
NCAPD2, DVL2, SKA2, PRKCA, ZNF511, PXDC1, GPR137C, SRGAP2B, CCDC148, PKP4, ZNF385B, RAB11FIP1, GABARAPL2, MED4, SLC35D2, TENM3, H2AC12, DDX19B, AARS1, LTN1, ZNF570, EXOC3L2, TNFAIP8, RELA, IGF2BP2,
PAXBP1, EHD4, STARD5, CARD10, CAPZA1, GNPDA1, TTLL1, SERPINB9, FANCB, MOSPD2, ERAL1, NT5C, SPINDOC, GABRD, FLOT1, USF3, NEK4, SEC22C, PPDPF, TTC9, ZNF365, LAMP1, CHML, ASB13, BORA,
MZT1, SH3KBP1, PTGES3, HOXD8, PPP6C, SNAPIN, NFIL3, TMCO6, GLO1, GTF2H2, MTCH1, CASP8AP2, MYLK, TMEM68, CDH17, IRX3, KAT2A, TRPC4AP, TCF24, NSUN4, KCNH2, BBS9, FOXN4, CHTF18, HDHD3,
METTL1, MAPK3, TXNRD2, NECAB3, SYNGR3, PROCA1, ANHX, TAF11L7, TSC22D4, ALPK3, KMT5B, SLX9, STYK1, SNAP23, TMEM38B, HMGA2, MGLL, GSC, EPOR, GH2, HNRNPDL, MED28, KIAA1217, RPS10, HACD3,
GEMIN6, SRSF7, PUM3, KREMEN2, TECPR1, LMNTD2, IL13, CCZ1B, ZSWIM9, NR2C1, SYAP1, LGI3, ZFP36L1, UBE2G2, MCCD1, SLC35F2, TMEM54, LPAR2, ZC3H7A, HCST, FAM216A, RRN3, DRAP1, MEX3B, XPC,
LSM3, PRR33, DTNBP1, SYCE2, FNIP2, COMMD3, NKX2-4, MYL9, ZBED1, DHRSX, SMG5, TMEM79, SYT15, GAS6, CXCL16, ACTR2, ADGRG6, CUX2, RASSF2, HACD2, OSBPL11, SEC11A, SPACA6, GDPD5, ZNF490,
IGSF3, NAP1L4, MCC, SNTG2, KLF3, SPEF1, TMPRSS4, NDUFB10, TMSB15C, CFAP20, LMX1A, SLC4A11, VEGFB, FLRT1, TRPM2, MRPS24, MANF, TFAP2E, AK1, ANXA2R, KHDC1, CELSR3, MINDY4, PEX14, DNMT1,
S1PR2, PRLR, USP33, WSB2, RTN1, WWC2, RRAD, RAP1GDS1, NPAS4, FOXD2, C1QL2, PPM1E, PRSS56, COASY, ALDH16A1, NFE2L3, ACAD9, PRDM10, MRGBP, ZNF180, MYORG, UQCC2, NPTX2, RNF40, GGPS1,
ANKHD1-EIF4EBP3, FMNL1-AS1, VPS37B, TRMT2A, NPR2, SMNDC1, AIDA, SLC25A1, ATP5MJ, SYT5, KRT3, MIMS1, RNMT, KCNIP4, ZMYM5, TRIR, COPZ2, CTDSP1, ERO1B, GPNMB, SOCS1, MRPL24, MAT2A, ZNF638, FAM131B,
PRICKLE1, TMEM223, NKX3-2, ZNF875, TENT5C, PIK3R5, LIN28B, AGPAT2, SAMD4B, GMFG, ZNF786, ELOVL2, MED15, FLAD1, SENP1, OMA1, CREB3L4, CADM3, CNOT1, PDPK1, GAK, TENT5A, MRPL42, CDK12, CYB5D2,
ZNF326, CD34, NKX2-3, PROKR2, CA13, NADK2, RAD23A, ITPRIPL2, KISS1R, AP4B1, SH3GL2, LRRK1, SGO1, EMC9, CDC16, TAF1D, MED17, HNRNPAB, RAD23B, ANAPC7, FIZ1, TMPPE, GLB1, HES7, DRC10,
FLT4, GRSF1, IBA57, POLR3H, BCAP29, TSNARE1, ZNF250, RNASEH2A, MAPRE3, SLC25A3, PAX6, CIAO1, ZZEF1, ECH1, NEMP1, FBXO33, RBM17, H2AB2, CPT1B, EMILIN3, MYLIP, ANK3, MYH9, NKX1-2, MYO1E,
DNAJC27, FBXO48, PDF, RAB3GAP1, GPLD1, NECTIN1, KIAA0930, ASMT, EFNA5, LCORL, ANXA8L1, DDX55, ROM1, RBPJL, WNT6, SPTBN5, DISP3, AXIN2, POLGARF, KATNIP, REEP3, OXGR1, GJB1, CLU, MED12,
RPL8, EIF3CL, PATZ1, SFSWAP, TAMALIN, ATXN7L3, DRD1, DNAJC4, SPDYE8, VCY, SHOX, TTLL11, RXRB, NTHL1, CHRM4, SEZ6, DDX56, DESI2, ASCL5, COPS9, LRFN1, KCNH8, SIRT6, ANKRD24, CSRNP2,
E2F7, PWWP2A, COMMD3-BMI1, NEFH, ZBED4, PKN1, SLC25A33, CNN3, SEPHS2, GATAD1, TIPE1, PPP1R9B, CAMKV, MPP3, LAMC1, RNASE10, MTA1, TBPL1, ZNF695, PGBD5, RBM48, PTCHD1, CTC1, SH3BGRL, CCNK,
SETD3, TTLL10, C1QTNF2, NHSL3, DOCK8, PCDH1, RPL39, SLC22A15, ADAMTS2, TSPYL5, N4BP2, SUN2, DNAL4, LRRC14, RECQL4, MSI1, CLCN7, INPP5E, NEK10, TMEM176B, UBAP2, ELAVL3, VEZT, SOX3, LIN52,
TTC6, CCNE2, SRD5A2, STRA8, ARID4A, ARMH4, SEMA5B, VPS13B, TXNL4A, BUD13, TMPO, DUS3L, KPNB1, RSPO3, LIMA1, G3BP1, TBC1D10B, LMBR1, B4GALNT4, GPRIN1, SEMA3F, MZT2A, ZSCAN12, PPP2R3B, SIN3A,
ARHGAP1, SLC25A2, RALY, KBTBD6, THYN1, DTWD2, SPTBN2, SLC16A8, ESS2, TMED2, UCMA, PPEF1, STARD13, HUWE1, QNG1, KMT2A, KANK2, ASPA, KCNB1, EXOC6B, SAXO6, SLC12A8, RAD21, NPRL3, FN1,
TIMM23, GATA6, HGH1, PHTF2, AP1S3, TNF, MKI67, TBC1D3K, TBC1D3G, TBC1D3E, DUT-AS1, RBM47, FAT2, SLC25A14, GPR83, FYTTD1, KRT14, BTBD3, FYN, ATP5MC1, ZNF350, BACH2, MYL6, JTB, ILKAP,
KNOP1, TMDD1, FAM193A, FBXO43, MCOLN1, WDR54, PARP11, MOCOS, THAP8, ZNF442, COPS3, MAP4, SLC38A8, GCSH, CAMK2G, IL11, SSBP2, SDHAF1, KRT17, HERC2, HNRNPU, ZNF106, MERTK, BCL2L11, TMTC4,
CASP3, EIF2AK4, DECR2, SLC6A15, USP37, CNOT9, PRNP, CD63, EZR, PCYT2, MACIR, PCOLCE, SMAD7, INHBB, STT3B, UBA52, ZFTRAF1, TRMT61A, ACOT2, GFRA3, C1QL4, DIP2C, CYREN, SYNC, KAT5,
NBEA, ENHO, SH3GL1, H2BC1, H2AC1, ADAMTS20, MARCHF9, PPP2R5A, VCPKMT, GPS2, TCF7L2, RUMY2, CHKB, CRLF3, TMEM132B, PDZD4, FIGNL2, TGFBRAP1, PAEP, FLOT2, TCFL5, RPL36AL, DUSP4, CRIPTO3, NCBP3,
TLE5, SNX16, ARNT2, LY6H, PCNA, SLC27A2, CDS2, ZC3H12D, ECE1, BRF2, GH1, DIAPH1, AGBL2, FDXR, PSMA2, CCDC51, TMA7, DNAH17, SEC62, WDR4, NDUFV3, SHOC1, SLC6A2, TPI1, STX5,
PRMT5, GLIS1, RNF103, KRT86, RAB40B, PHYHIPL, WDR81, DTX3L, ZNF544, AGK, CAMK2N2, ADM5, ASF1A, CNOT3, ARF3, TAF9, AK6, HAGH, FAHD1, ARHGAP21, ADGRV1, FBXO11, BAK1, CRLF1, CBX1,
YARS2, ORC4, GADD45B, MYL5, ANO6, RFX2, ITGB1, NBPF10, CDHR1, CMTR2, TAF5L, MOGAT3, ZNF334, FAM47E-STBD1, MEF2B, RFXANK, BORCS8-MEF2B, PCP2, GUCA2A, PF4V1, ZNF860, MARCHF2, ZBTB47, SERPINI1, PDCD10,
RTKN, SPTBN1, CLIP2, P3H1, CRABP1, JMJD4, HSPE1-MOB4, HSPE1, CXXC1, ACO2, RND1, RAPGEF5, TICRR, ZNF287, UNC45A, ADCYAP1R1, DOCK9, MMP16, CYP4F8, UBE2N, S100A9, ENO3, NHEJ1, BIRC6, PDZD8,
GINM1, RTL5, CBARP, MXD3, OLA1, DCTN5, PALB2, OSBP, TOR1AIP2, ANXA5, ANKRD17, GREP1, KIZ, FOXE1, PCMTD1, CENPH, ICMT, CIB2, IDH3A, IL3RA, CCSAP, KIF1C, KLHDC3, PPP3CA, TMEM80,
CDK19, RBMY1D, TBC1D8, CNOT11, TRIP6, SLC25A16, RUFY2, SNRPE, GNAL, HAUS7, TGFA, PINLYP, HTRA3, HNRNPL, HIVEP3, PSMG1, ASH1L, ARHGAP39, CORO6, PRSS53, PIK3R3, TAL1, PAQR6, PRICKLE4, DRAM2,
ELFN1, PBX3, CDC34, MGAT4A, INTU, OCIAD2, GFY, HMGN3, NPY1R, LRRC3C, GLS2, TRIM27, CEP120, EFNB2, FBLIM1, ARHGAP8, SPRED2, WNT10A, PRKAB2, TTYH2, COG8, LRRC45, NOL6, HLF, IRAK2,
ELL2, FOSL2, CDC7, PLCD1, PRODH, GNMT, STRBP, ZNF639, TM9SF4, MADCAM1, POLA2, LPCAT1, TGFB3, ZCCHC24, GABBR2, UQCR11, TMEM218, ANKRD11, RPL28, LARP4B, USP9X, ANKMY1, ABHD17B, NLRP2, ZFYVE16,
GFPT1, TAF8, SNRPD3, GUCD1, PLA2G7, PDE7A, PLXNA2, HBA1, TFB2M, CNST, FAM168B, SNN, MDC1, PSD2, SLC6A16, GNG10, RBMX, BMP7, DBI, PRKAA2, PLPP3, RSPH3, TXNL1, WDR7, SRRM2,
DCTN1, CTDSPL2, TEX9, ECHDC2, VSTM5, ZNF524, GNAT2, SLCO5A1, SPATA32, GJA4, KIFC1, NF2, ANO4, GLDN, FBXW7, KRT2, VAX2, PYGL, CHCHD4, TTC7B, NDUFB3, LANCL1, RRP9, SOX7, CSRP1,
TPT1, GGTA1, SLC38A12, VAC14, FNBP1, CA10, SLC26A1, SLC22A11, LGALS12, CACNA1E, CDC42EP4, KLF4, TNPO2, SMIM15, PYROXD2, EBF3, CCPG1, PIERCE2, GDF7, FAM131C, PGP, COX6B2, MUC2, EGR1, GALE,
ACSF2, UBE2L6, TMEM179B, HIRA, CADPS2, TM6SF2, SLFN11, DHPS, SLX4IP, LRP12, PHC2, CREB3L2, AKR1D1, NRM, HNRNPA0, IER3IP1, HTR7, ARPC4-TTLL3, NKD1, HNRNPA3, HSPD1, SPAG4, TSTD1, CCBE1, MATN2,
ERCC3, UBE2S, ZIM2, PEG3, INSR, MORN4, PRKCE, MRPS34, MTUS1, EID3, LTBP1, POLDIP3, IPMK, VMA22, NIT1, PFDN2, KANK3, RADIL, ATP1A3, B4GALNT1, CYP7B1, ID4, NOTCH2NLB, SLC13A5, CCNF,
DDX39B, CYP11B1, KCNC2, KCNG1, PRKDC, MCM4, LRRC56, TMEM9B, HMGN4, LGR4, ESPNL, SLC25A29, C1D, TMEM220, MVD, TEX13A, RIOX2, ARHGEF7, GNB1L, RTL10, FBXL13, ZNF134, DORIP1, ANKLE2, WASF2,
PPP1R2C, FAM90A26, CFAP20DC, IER2, STX10, QTMAN, CPEB3, PEAR1, PEBP1, VSIG10, PITPNA, ONECUT1, BBIP1, SLC9D1, SLC45A3, CHST14, NRCAM, OCEL1, CEP131, MDM4, EEF1AKMT4-ECE2, CARD11, PNMA6F, FAAP20, SC5D,
MTNAP1, IRF2, ANAPC5, OBP2B, DLK2, SCYL3, NOA1, POLR2B, ACADVL, KCTD12, PLEKHJ1, NOXO1, ARL17B, CD24, ENTREP3, RTP4, RBM43, PCOLCE2, ARHGAP35, ENAH, SOCS4, CNTNAP5, SRRT, HSF1, BOP1,
PRKCG, ANKRD16, GADD45G, WDFY3, ZNF316, ITGA11, POU6F1, PARS2, CYP2W1, MLNR, SART3, CDRT15, INO80D, FEZF1, CACNA2D1, SDK2, CFAP69, XTBD1, PITPNM1, ZNF525, TMED7-TICAM2, SLC2A13, KRT18, EID2, RABL6,
DACT3, HYOU1, EHMT2, ADRB3, TCEA2, SCD, OPRK1, ATG2A, FGF8, PRKX, TIMP2, YJEFN3, HIP1, RC3H2, GPBP1, HYCC2, ZBTB22, EFNA2, POFUT3, PLPPR1, SPMAP2, PIDD1, ZNF799, H1-10, TOP1,
CTAG1A, SDK1, FIP1L1, SPRING1, TNFRSF21, LRRC41, GPR139, SNAI3, ACOXL, TTC16, PADI2, CPXM1, MCTS2, SLC25A13, ZNF132, LRRC4B, C2CD2, UNC119B, PARP1, UPF3A, TTYH1, CEP76, NFAM1, ARHGDIG, PRAME,
RIMOC1, BUB1B-PAK6, RPS14, SLC37A4, SLC49A4, ACTR10, CDC42BPA, ERN2, ZNF557, MBD3L3, BARHL1, CELSR1, ALOX12, MICAL3, TNKS2, PIP5KL1, HOXB3, EIF2S3, NCS1, MSL3, TUBB4A, SLC35B4, IPO8, RFX6, POMGNT2,
MTDH, ELP2, SLC39A6, COX19, GK, MALT1, MDH2, FXR2, RGS7, SVIP, GAS2L1, FLVCR1, MLF1, FKBP9, TRPM4, MAP7, TACR3, EPRS1, CIMAP1B, OLIG3, NPIPA8, SLC52A3, ARHGEF40, DDX24, IFI27L1,
TRAPPC14, SLITRK4, FLII, HPCA, SRR, PSTPIP2, CARMIL2, SLC30A1, SHE, TUBB4B, SH3D19, UCP2, ZNF197, ABCC4, RGS9BP, GALNS, MRPS2, HSPA5, RIMS3, CENATAC, KIAA1549, EIF2S2, SLC30A4, SOAT2, CRYBB1
